relaxation of cardiac muscle
Homo sapiens, Harmonizome dataset GO Biological Process Annotations

The process in which the extent of cardiac muscle contraction is reduced. (Gene Ontology, GO_0055119)

Link: http://amigo.geneontology.org/amigo/term/GO:0055119
Set type: biological process
Association: gene-biological process associations from curated gene annotations
Measurement: association by literature curation

Genes (11):
ATP1A1, ATP1A2, ATP1B1, CAMK2D, GSTM2, KCNJ2, P2RX4, PDE5A, PLN, RGS2, SLC8A1
